Bos gaurus: curated Gene Ontology annotations
Source: UniProt-GOA
Evidence codes: ISS sequence or structural similarity

copper ion binding (molecular function, GO:0005507)
- PRNP (Major prion protein): enables, ISS

cytochrome-c oxidase activity (molecular function, GO:0004129)
- MT-CO2 (Cytochrome c oxidase subunit 2): enables, ISS; contributes to, ISS

identical protein binding (molecular function, GO:0042802)
- MSTN (Growth/differentiation factor 8): enables, ISS

myoblast migration involved in skeletal muscle regeneration (biological process, GO:0014839)
- MSTN: involved in, ISS

positive regulation of lamellipodium assembly (biological process, GO:0010592)
- MSTN: involved in, ISS

positive regulation of macrophage chemotaxis (biological process, GO:0010759)
- MSTN: involved in, ISS

Golgi apparatus (cellular component, GO:0005794)
- PRNP: located in, ISS

extracellular region (cellular component, GO:0005576)
- MSTN: located in, ISS

membrane raft (cellular component, GO:0045121)
- PRNP: colocalizes with, ISS

mitochondrial inner membrane (cellular component, GO:0005743)
- MT-CO2: located in, ISS

plasma membrane (cellular component, GO:0005886)
- PRNP: located in, ISS

respiratory chain complex IV (cellular component, GO:0045277)
- MT-CO2: part of, ISS
